# ING1

Organism: Homo sapiens
Source: Harmonizome dataset MSigDB Cancer Gene Co-expression Modules
Set type: co-expressed gene
Association: gene-gene associations by co-expression of genes across collections of microarray samples
Measurement: gene expression by microarray or RNA-seq

inhibitor of growth family, member 1. This gene encodes a tumor suppressor protein that can induce cell growth arrest and apoptosis. The encoded protein is a nuclear protein that physically interacts with the tumor suppressor protein TP53 and is a component of the p53 signaling pathway. Reduced expression and rearrangement of this gene have been detected in various cancers. Multiple alternatively spliced transcript variants encoding distinct isoforms have been reported. [provided by RefSeq, Jul 2008] (NCBI Entrez Gene Database, 3621)

Genes (66):
COMMD9 RRP9 SCAMP2 TRAPPC14 PRKD2 EIF4EBP2 TUT1 BOD1L1 PRDM4 MTMR4 KLHL18 POLR2M TMEM120A ANAPC5 S100PBP URGCP SAFB COQ10A ABHD16A DCUN1D3 SIN3A MMAB DBNL PYM1 ING1
RABIF DHRS11 DDX47 GFM2 SMG5 DPH7 VRK3 METTL17 SNX33 DENND4A BAHD1 TINF2 CFAP298 THAP4 VPS53 NSUN5P1 DHX37 CS CNPPD1 TMX3 SUMF2 TAOK2 TMEM138 SUV39H1 GGT7
AP2A1 TEX261 PSME3 SURF2 CNOT11 TRAFD1 MRPS5 TBC1D10B RMND5B TADA2B NF2 CHUK PEX11B C1orf52 MBD3 FBXL20

Link: http://www.broadinstitute.org/gsea/msigdb/cards/GCM_ING1
